Organism: Drosophila melanogaster
Source: Gene Ontology annotations
Aspect: biological process
Evidence codes: IGI genetic interaction; IMP mutant phenotype

Genes annotated directly (3):
- klar (klarsicht): involved in, IGI with klar PMID:22927463
- Moe (Moesin): involved in, IMP (part of cortical microtubule organization) PMID:23857773
- Msp300 (Muscle-specific protein 300 kDa): involved in, IGI with klar PMID:22927463

Further genes annotated to more specific terms (5):
ana2 BicD ctp lds mud

GO term: microtubule anchoring
Any process in which a microtubule is maintained in a specific location in a cell.
Identifier: GO:0034453
Parent terms: is a microtubule cytoskeleton organization
Child terms with annotated genes: microtubule anchoring at microtubule organizing center (5)
